Cilium Assembly (GO:0060271)
Homo sapiens, Enrichr library GO Biological Process 2026

Set type: genes annotated to a Gene Ontology biological process
Resource: http://www.geneontology.org/

Genes (258):
ABCC4, ABLIM1, ABLIM3, ACTR2, ACTR3, AHI1, ALPK1, ARF4, ARL13A, ARL13B, ARL3, ARL6, ARMC9, ASAP1, ATAT1, ATP6V0D1, ATP6V1D, AVIL, B9D1, B9D2, BBIP1, BBOF1, BBS1, BBS10, BBS2,
BBS4, BBS5, BBS7, BBS9, C2CD3, CC2D2A, CC2D2B, CCDC13, CCDC15, CCDC28B, CCDC39, CCDC40, CCDC57, CCDC66, CCNO, CDC14A, CDC14B, CDC14C, CEP126, CEP128, CEP131, CEP162, CEP164, CEP19, CEP20,
CEP250, CEP290, CEP41, CEP70, CEP83, CEP89, CFAP161, CFAP184, CFAP20, CFAP206, CFAP221, CFAP263, CFAP298, CFAP46, CFAP47, CFAP53, CFAP54, CFAP58, CFAP70, CFAP74, CIBAR1, CIBAR2, CILK1, CPAP, CPLANE1,
CPLANE2, CSNK1D, CUL1, DCDC2, DCTN1, DISC1, DMD, DNAAF1, DNAAF11, DNAAF3, DNAH5, DNAI2, DNMBP, DRC2, DRC4, DUSP23, DYNC2H1, DYNC2I1, DYNC2I2, DYNC2LI1, DYNLL1, DYNLT2B, DZIP1, DZIP1L, E2F4,
EHD1, EHD2, EHD3, EHD4, ELMOD1, ELMOD3, ENKD1, ERICH3, FAM149B1, FAM161A, FBF1, FBXW5, FBXW8, FHDC1, FLNA, FNBP1L, FOXJ1, FUZ, GALNT11, GBF1, GORAB, GSN, HDAC6, HOATZ, HYLS1,
IFT122, IFT140, IFT172, IFT20, IFT22, IFT25, IFT27, IFT38, IFT43, IFT46, IFT52, IFT54, IFT56, IFT57, IFT70B, IFT74, IFT80, IFT81, IFT88, INTU, IQCB1, IQUB, JHY, KIAA0586, KIAA0753,
KIF24, KIF27, KIF3A, KIF3B, LRGUK, LRRC45, MACIR, MAK, MCIDAS, MICALL1, MKKS, MKS1, NDUFAF2, NEK1, NME7, NME8, NOTCH1, NPHP3, NUDCD3, OCRL, OFD1, PARVA, PCM1, PCNT, PIBF1,
PIERCE1, PIERCE2, PLA2G3, PLK4, POC1A, POC1B, PTPDC1, PTPN23, RAB17, RAB1A, RAB23, RAB34, RAB3IP, RAB8A, RAB8B, RABL2B, RBX1, RFX2, RFX3, RILP, RILPL1, RILPL2, RP1, RP1L1, RP2,
RPGR, RPGRIP1, RPGRIP1L, RSPH1, RSPH4A, RSPH6A, RSPH9, SCLT1, SEPTIN2, SEPTIN7, SKP1, SNAP29, SNX10, SPACA9, SPAG16, SPAG17, SPATA6, SSX2IP, STK36, TBC1D31, TBC1D32, TCTN1, TCTN2, TCTN3, TEKT1,
TEKT2, TEKT3, TEKT4, TEKT5, TMEM107, TMEM138, TMEM17, TMEM216, TMEM231, TMEM237, TMEM67, TMEM80, TOGARAM1, TRAPPC14, TTBK2, TTC21B, TTC39C, TTC8, TTLL3, TTLL8, TXNDC15, TZMP1, UBXN10, UNC119B, USP9X,
VANGL2, WDPCP, WDR11, WDR19, WDR35, WDR44, WDR90, ZMYND10
